# NCIH1694

Organism: Homo sapiens
Source: Harmonizome dataset CCLE Cell Line Gene Mutation Profiles
Set type: cell line
Association: gene-cell line associations by mutation of gene in cell line
Measurement: gene mutation by hybrid capture sequencing

disease: carcinoma; classic small cell lung cancer (lung primary) (Cell Line Ontology, CLO_0008013)

Genes (84):
- TRPS1 (transcriptional repressor GATA binding 1)
- TEC (tec protein tyrosine kinase)
- FN1 (fibronectin 1)
- PAPPA (pappalysin 1)
- MAF (MAF bZIP transcription factor)
- EIF5A (eukaryotic translation initiation factor 5A)
- MAP4K4 (mitogen-activated protein kinase kinase kinase kinase 4)
- AKAP9 (A-kinase anchoring protein 9)
- BIRC6 (baculoviral IAP repeat containing 6)
- CTBP2 (C-terminal binding protein 2)
- STK31 (serine/threonine kinase 31)
- CARD14 (caspase recruitment domain family member 14)
- FGFR3 (fibroblast growth factor receptor 3)
- CTNNA2 (catenin alpha 2)
- ULK2 (unc-51 like autophagy activating kinase 2)
- MAP3K14 (mitogen-activated protein kinase kinase kinase 14)
- NPR1 (natriuretic peptide receptor 1)
- MYH11 (myosin heavy chain 11)
- GUCY2C (guanylate cyclase 2C)
- BCR (BCR activator of RhoGEF and GTPase)
- TRIP13 (thyroid hormone receptor interactor 13)
- HNF1A (HNF1 homeobox A)
- NCOA3 (nuclear receptor coactivator 3)
- DST (dystonin)
- EP300 (EP300 lysine acetyltransferase)
- TSC2 (TSC complex subunit 2)
- PREX2 (phosphatidylinositol-3,4,5-trisphosphate dependent Rac exchange factor 2)
- CHL1 (cell adhesion molecule L1 like)
- CHD1 (chromodomain helicase DNA binding protein 1)
- PRKDC (protein kinase, DNA-activated, catalytic subunit)
- MAP3K1 (mitogen-activated protein kinase kinase kinase 1)
- RPS6KL1 (ribosomal protein S6 kinase like 1)
- PIK3C2G (phosphatidylinositol-4-phosphate 3-kinase catalytic subunit type 2 gamma)
- MAML3 (mastermind like transcriptional coactivator 3)
- VEGFC (vascular endothelial growth factor C)
- PLD1 (phospholipase D1)
- NEK3 (NIMA related kinase 3)
- TTN (titin)
- PXN (paxillin)
- ASTN1 (astrotactin 1)
- FLI1 (Fli-1 proto-oncogene, ETS transcription factor)
- CACNB2 (calcium voltage-gated channel auxiliary subunit beta 2)
- EPHA6 (EPH receptor A6)
- LRRK2 (leucine rich repeat kinase 2)
- EPHB6 (EPH receptor B6)
- ADAM28 (ADAM metallopeptidase domain 28)
- PRKCG (protein kinase C gamma)
- ZFYVE9 (zinc finger FYVE-type containing 9)
- ILK (integrin linked kinase)
- CTBP1 (C-terminal binding protein 1)
- MYLK (myosin light chain kinase)
- CBFA2T3 (CBFA2/RUNX1 partner transcriptional co-repressor 3)
- NCAM1 (neural cell adhesion molecule 1)
- CARD10 (caspase recruitment domain family member 10)
- BLK (BLK proto-oncogene, Src family tyrosine kinase)
- AKT2 (AKT serine/threonine kinase 2)
- EPS15 (epidermal growth factor receptor pathway substrate 15)
- LRP1B (LDL receptor related protein 1B)
- NKD2 (NKD inhibitor of Wnt signaling pathway 2)
- ADAM32 (ADAM metallopeptidase domain 32)
- TRRAP (transformation/transcription domain associated protein)
- CREB3L2 (cAMP responsive element binding protein 3 like 2)
- ITPR2 (inositol 1,4,5-trisphosphate receptor type 2)
- MINK1 (misshapen like kinase 1)
- ADAM17 (ADAM metallopeptidase domain 17)
- DEK (DEK proto-oncogene)
- GRIA3 (glutamate ionotropic receptor AMPA type subunit 3)
- CEP43 (centrosomal protein 43)
- MLLT3 (MLLT3 super elongation complex subunit)
- PAX3 (paired box 3)
- PDE4DIP (phosphodiesterase 4D interacting protein)
- RECQL4 (RecQ like helicase 4)
- NR1H2 (nuclear receptor subfamily 1 group H member 2)
- PPARGC1A (PPARG coactivator 1 alpha)
- MAP3K20 (mitogen-activated protein kinase kinase kinase 20)
- FLNB (filamin B)
- HIF1A (hypoxia inducible factor 1 subunit alpha)
- TTBK1 (tau tubulin kinase 1)
- TLR3 (toll like receptor 3)
- TP53 (tumor protein p53)
- RB1 (RB transcriptional corepressor 1)
- ATP11A (ATPase phospholipid transporting 11A)
- RELA (RELA proto-oncogene, NF-kB subunit)
- RBL1 (RB transcriptional corepressor like 1)
